# transcription preinitiation complex assembly

Organism: Xenopus laevis
Source: Gene Ontology annotations
Aspect: biological process
Evidence codes: IEA electronic annotation

The formation of a large multiprotein-DNA complex that self-assembles on gene promoter through the sequential recruitment of the general initiation factors that compose the preinitiation complex (PIC). The PIC engages the RNA polymerase on its DNA template strand and sparks polymerization of the first few RNA nucleotides.

Genes annotated directly: acts upstream of or within, IEA (5):
- brf1.L (BRF1 general transcription factor IIIB subunit L homeolog)
- brf2.L (BRF2 general transcription factor IIIB subunit L homeolog)
- brf2.S (BRF2 general transcription factor IIIB subunit S homeolog)
- gtf2b.L (general transcription factor 2B L homeolog)
- gtf2b.S (general transcription factor 2B S homeolog)

Further genes annotated to more specific terms (4):
taf2.S taf1b.L taf11.S taf2.L

Identifier: GO:0070897
Synonyms: DNA-dependent transcriptional preinitiation complex assembly; DNA-templated transcriptional preinitiation complex assembly
Parent terms: is a protein-DNA complex assembly; part of DNA-templated transcription initiation
Child terms with annotated genes: RNA polymerase I preinitiation complex assembly (1); RNA polymerase II preinitiation complex assembly (4)
